Set: GOBP_VASCULOGENESIS
Species: Homo sapiens
Database: MSigDB 2026.2.Hs, GO biological process
Description: vasculogenesis
Exact source: GO:0001570

Members (59):
- RAPGEF2 (Rap guanine nucleotide exchange factor 2)
- ACKR3 (atypical chemokine receptor 3)
- CUL7 (cullin 7)
- CEACAM1 (CEA cell adhesion molecule 1)
- SOX18 (SRY-box transcription factor 18)
- TMEM100 (transmembrane protein 100)
- PDGFRB (platelet derived growth factor receptor beta)
- TIE1 (tyrosine kinase with immunoglobulin like and EGF like domains 1)
- RRAS (RAS related)
- CAV1 (caveolin 1)
- VEGFA (vascular endothelial growth factor A)
- HEY1 (hes related family bHLH transcription factor with YRPW motif 1)
- DSP (desmoplakin)
- WNT7B (Wnt family member 7B)
- TBX5 (T-box transcription factor 5)
- RASIP1 (Ras interacting protein 1)
- EMP2 (epithelial membrane protein 2)
- RIN2 (Ras and Rab interactor 2)
- CRIPTO3 (cripto, EGF-CFC family member 3)
- RAMP2 (receptor activity modifying protein 2)
- TGFBR3 (transforming growth factor beta receptor 3)
- NPR2 (natriuretic peptide receptor 2)
- HEY2 (hes related family bHLH transcription factor with YRPW motif 2)
- KDR (kinase insert domain receptor)
- GLMN (glomulin)
- CFC1 (cryptic, EGF-CFC family member 1)
- ASB4 (ankyrin repeat and SOCS box containing 4)
- CD34 (CD34 molecule)
- APELA (apelin receptor early endogenous ligand)
- CRIPTO (cripto, EGF-CFC family member)
- AGGF1 (angiogenic factor with G-patch and FHA domains 1)
- CFC1B (cryptic, EGF-CFC family member 1B)
- SOX17 (SRY-box transcription factor 17)
- SHH (sonic hedgehog signaling molecule)
- RASA1 (RAS p21 protein activator 1)
- PAXIP1 (PAX interacting protein 1)
- ITGAV (integrin subunit alpha V)
- MIR1-1 (microRNA 1-1)
- RTN4 (reticulon 4)
- TGFB1 (transforming growth factor beta 1)
- NRP1 (neuropilin 1)
- NOTCH1 (notch receptor 1)
- NKX2-5 (NK2 homeobox 5)
- EGFL8 (EGF like domain multiple 8)
- APLNR (apelin receptor)
- HIF1AN (hypoxia inducible factor 1 subunit alpha inhibitor)
- HAS2 (hyaluronan synthase 2)
- CCM2 (CCM2 scaffold protein)
- SPRED1 (sprouty related EVH1 domain containing 1)
- ADM (adrenomedullin)
- TGFBR2 (transforming growth factor beta receptor 2)
- ITGB8 (integrin subunit beta 8)
- EGFL7 (EGF like domain multiple 7)
- WT1 (WT1 transcription factor)
- GDF2 (growth differentiation factor 2)
- RAP1A (RAP1A, member of RAS oncogene family)
- ENG (endoglin)
- TNNI3 (troponin I3, cardiac type)
- UCN2 (urocortin 2)
